Organism: Homo sapiens
Source: Harmonizome dataset HMDB Metabolites of Enzymes
Set type: metabolite
Association: protein-metabolite associations by manual literature curation
Measurement: association by literature curation

Genes (34):
APOA1, APOA4, APOA5, APOB, APOC3, APOE, CD36, CEL, CES1, CETP, CPT1A, CPT1B, CPT2, DGAT1, DGAT2, LIPA, LIPC, LIPE, LIPF, LIPG, LPL, MGLL, MOGAT1, MOGAT2, MOGAT3,
MTTP, P4HB, PLB1, PNLIP, PNLIPRP1, PNLIPRP2, PNPLA3, PNPLA4, SLC27A1

Gene list: TG(14:0/18:4(6Z,9Z,12Z,15Z)/22:6(4Z,7Z,10Z,13Z,16Z,19Z))
Link: http://www.hmdb.ca/metabolites/HMDB42809
